Rap protein signal transduction
Macaca mulatta, Gene Ontology annotations

An intracellular signaling cassette in which a small monomeric GTPase of the Rap subfamily relays a signal.

Identifier: GO:0032486
Parent terms: is a small GTPase-mediated signal transduction
Aspect: biological process
Evidence codes: IBA biological aspect of ancestor; IEA electronic annotation

Genes annotated directly (3):
- RAPGEF2 (Rap guanine nucleotide exchange factor 2): involved in, IEA
- RAP2A (RAP2A, member of RAS oncogene family): involved in, IEA; IBA
- SGSM3 (small G protein signaling modulator 3): involved in, IEA

Genes annotated directly: involved in, IBA (5):
- RAPGEF1 (Rap guanine nucleotide exchange factor 1)
- RAPGEF4 (Rap guanine nucleotide exchange factor 4)
- RAPGEF5 (Rap guanine nucleotide exchange factor 5)
- RAPGEF6 (Rap guanine nucleotide exchange factor 6)
- RAPGEFL1 (Rap guanine nucleotide exchange factor like 1)

Genes annotated directly: involved in, IBA; IEA (5):
RAP2C, RAP1B, RAPGEF3, RAP2B, RAP1A
